melanocyte-stimulating hormone receptor activity
Gallus gallus, Gene Ontology annotations

Combining with melanocyte-stimulating hormone to initiate a change in cell activity.

Identifier: GO:0004980
Synonyms: melanocyte stimulating hormone receptor activity; melanophore-stimulating hormone receptor activity
Parent terms: is a melanocortin receptor activity
Aspect: molecular function
Evidence codes: IBA biological aspect of ancestor; IEA electronic annotation

Genes annotated directly (4):
- MC1R (melanocortin 1 receptor): enables, IEA; IBA
- MC3R (melanocortin 3 receptor): enables, IBA; IEA
- MC4R (melanocortin 4 receptor): enables, IBA; IEA
- MC5R (melanocortin 5 receptor): enables, IEA
